# Bhlhe41

Organism: Mus musculus
Source: miEAA, TransmiR Transcription factors precursor

microRNAs (85):
mmu-mir-3083b, mmu-mir-7016, mmu-mir-681, mmu-mir-7036a, mmu-mir-186, mmu-mir-16-1, mmu-mir-6908, mmu-mir-8109, mmu-mir-8120, mmu-mir-7042, mmu-mir-1946b, mmu-mir-7683, mmu-mir-3057, mmu-mir-343, mmu-mir-1190, mmu-mir-6931, mmu-mir-7669, mmu-mir-687, mmu-mir-7058, mmu-mir-744, mmu-mir-7033, mmu-mir-3569, mmu-mir-6920, mmu-mir-6912, mmu-mir-7059,
mmu-mir-8114, mmu-mir-3087, mmu-mir-3082, mmu-mir-466j, mmu-mir-3069, mmu-mir-5619, mmu-mir-7654, mmu-mir-6962, mmu-mir-3084-1, mmu-mir-1967, mmu-mir-12186, mmu-mir-3113, mmu-mir-7061, mmu-mir-3112, mmu-mir-339, mmu-mir-3091, mmu-mir-6922, mmu-mir-6537, mmu-mir-141, mmu-mir-6968, mmu-mir-5107, mmu-mir-700, mmu-mir-5128, mmu-mir-7650, mmu-mir-6921,
mmu-mir-7675, mmu-mir-5113, mmu-mir-200c, mmu-mir-148a, mmu-mir-6990, mmu-mir-7043, mmu-let-7f-2, mmu-mir-324, mmu-mir-101b, mmu-mir-3094, mmu-mir-101c, mmu-mir-98, mmu-mir-7a-1, mmu-mir-6374, mmu-mir-702, mmu-mir-7671, mmu-mir-7035, mmu-mir-7021, mmu-mir-7663, mmu-mir-7063, mmu-mir-5618, mmu-mir-7677, mmu-mir-7219, mmu-mir-12180, mmu-mir-3535,
mmu-mir-1893, mmu-mir-6769b, mmu-mir-6904, mmu-mir-3100, mmu-mir-7092, mmu-mir-6911, mmu-mir-15a, mmu-mir-6391, mmu-mir-491, mmu-mir-707
